Organism: Homo sapiens
Source: miEAA, NPInter precursor

microRNAs (1):
hsa-mir-411

microRNA set: RP11-85L21.4
